Phenotype: skeletal muscle cell differentiation
Species: Danio rerio
Database: ZFIN single-gene phenotypes, by affected structure or process
Description: The process in which a relatively unspecialized cell acquires specialized features of a skeletal muscle cell, a somatic cell located in skeletal muscle.
Identifier: GO:0035914
Parent terms: is a cell differentiation; part of skeletal muscle tissue development
Aspect: biological process

Genes whose perturbation gives this phenotype (4):
- atoh8 (atonal bHLH transcription factor 8): (disrupted) AB + MO1-atoh8 + MO5-tp53 ZDB-PUB-100614-28
- marcksa (myristoylated alanine-rich protein kinase C substrate a): (disrupted) WT + MO1-marcksa ZDB-PUB-110803-56
- si:ch211-185a18.2 (si:ch211-185a18.2): (process quality) si:ch211-185a18.2<i264/+>; si:ch211-185a18.2<i265>; si:ch211-185a18.2<i262/+> ZDB-PUB-111114-3; (process quality) si:ch211-185a18.2<i264/+>; si:ch211-185a18.2<i265>; si:ch211-185a18.2<i262/+>; i233Tg ZDB-PUB-111114-3
- npas4l (neuronal PAS domain protein 4 like): (increased process quality) npas4l<bns423Tg/bns423Tg>; nkuasgfp1aTg ZDB-PUB-220901-7
